Gene set: PMC5195898-NIHMS825571-supplement-3.xlsx-Sheet1-H1975 M1 Vs H1975 M1 CIC Reconstitution Differential Gene Expression CIC
Species: Homo sapiens
Database: Enrichr library Rummagene transcription factors
Study: PMC5195898
Set type: gene sets mined from supplementary tables of open-access papers
Resource: https://rummagene.com/

Genes (1201):
CCDC6, ITGA1, STX1B, DCBLD1, RIMKLB, PRPF38B, MT-ATP6, NUBPL, ALPK3, HEXIM1, HES1, FAM156B, FOXP2, PIK3R3, CKMT1A, TSPAN15, TRAF1, TENM2, PTHLH, NFATC2, CNTNAP3C, RC3H1, TRANK1, PRDX3, IDH1,
HIP1, HRK, ZNF490, STAT2, STC1, ERG28, PTGDS, RFLNB, FMNL3, HS6ST2, HNRNPU, FILIP1L, PIMREG, RIPOR3, CACNB1, SOX4, PGAM1, STAG3, ADD3, DOCK11, GUCY1B1, BMP5, TMEM47, CCNB2, HDAC9,
CPVL, IRF6, GPRIN2, RSAD2, CHSY1, CFI, PAK6, SMAD3, PPFIA1, ZMAT5, CCDC9B, RAB32, GLIPR1, CLDN15, ABRAXAS1, IL24, MUC16, DSP, C2CD2L, ERMP1, TGFB3, PPARG, PPP1R9A, SERPINF1, APBB3,
CDH5, LIG4, CILK1, PLEKHG5, GNB3, CHRNB1, NQO1, MAP1A, RFPL1, ACOX2, ECM2, IGFBP4, SLC23A3, SLCO2A1, HKDC1, MAFK, CYBRD1, MT-ND4, HCN3, PRR5L, ASB7, THBS3, SAT1, KRT17, OTOGL,
LYPD3, RAB30, ISLR, AQP3, F2RL2, TK1, NUPR1, PTPRB, SCNN1A, SLC7A7, MATN2, UBXN10, BAG1, CDH24, THNSL1, AMY1A, CXCL6, SESN3, UAP1, KLHL17, SPATS2L, HID1, TMEM143, PLEKHA2, ENO3,
TNFRSF11B, CYP1A1, ASNS, GASK1B, PEA15, PCDH18, CEACAM6, FAM24A, NFKBIZ, PSG9, STK36, FBXL6, JAG1, CCNL1, LHX4, FREM1, RGS16, ADAMTS6, MAGED2, TET1, NIBAN1, ANK1, ACADSB, FGF1, SERPINB3,
SLC22A5, PTPN22, SLC1A3, APOBEC3F, SMPDL3B, KCTD6, AGT, IFIT1B, SEC31B, ARL14EPL, CORO2A, GCNT1, LGALS12, ADAMTSL4, CPE, SLC38A4, ANK2, GALNT18, PAPPA, DDIT3, LDHD, PDGFRL, EGR1, ZSCAN5C, PODNL1,
PEX11A, DISP2, GGA3, NEDD9, JDP2, TIAM1, ALPP, IRX5, LIPG, SNUPN, ANKLE2, MSX1, POLM, FNBP4, NATD1, DLD, PTX3, CDC42EP3, GABARAPL1, KLHDC7B, ULK1, ACP3, UNC93B1, CEACAM21, SESN2,
MFAP4, MYO5A, RAB3D, CALB2, TWF2, PDLIM2, RFPL2, INTS14, SLC3A2, FOXO6, DGCR8, KLHL4, CD274, DNAH17, ATAD3A, P4HA1, PLEKHA6, CA13, SLC25A29, MORF4L1, HMGCS1, GABBR1, MT2A, PDPK2P, HAPLN3,
HK2, CCNL2, LGMN, PRKCA, SIRT7, SALL2, ZNF718, SERPINB8, AMH, PILRB, QPRT, ZNF703, CD74, CXCL1, VTN, TPD52L1, CD14, ASB9, TGFBR1, AP1G2, DBNDD2, ACAA2, TMEM86A, UNC45A, TRMT2B,
MOCOS, LBP, SLC16A4, AGO1, MPP2, CAPN5, SULT1A1, PGAM4, WDR97, RNF5, ATG9B, CCNA1, CERS1, ASS1, FZD4, ZNF467, APOL1, PTTG3P, CHKB, TARS3, HYPK, RFPL3, NET1, PLXDC2, CORO6,
MYH15, PPP1R3E, SLC75A1, PLIN4, MT-CO2, DPCD, IL18BP, GIPR, NAV1, SP140L, SLC16A2, CNTN1, BHLHE41, C4B, GBA2, ANKRD29, LPIN3, ABCA3, SERPIND1, DNAJB9, ECM1, DBH, RGS4, DRAM1, DPP4,
PODXL2, PSG7, ANKLE1, ALKBH7, YBX1, P4HTM, MMP14, PDPK1, RGS7, BACH1, DUSP4, TRIM2, MST1R, ASH2L, ANKZF1, FHL1, ANXA11, KRT19, TRAFD1, MARVELD1, ADAMTS14, KCNH1, RAD9A, EPHB3, HSBP1L1,
MMP24, PNISR, GTF3C6, AHNAK2, CADM1, ENTPD5, CXCL3, RRAD, RAB15, CA12, STC2, ELOVL6, MMP2, ACTBL2, SPPL2B, LCAT, PIR, ALPG, MT-ND4L, ID4, ALDH3B1, CITED2, MST1, SLC2A12, MPZL2,
NUP210, TAF9B, SERPINA1, RFX5, IGFN1, SAA2, DISP3, AMACR, PLEKHA7, SGSH, FPR1, GM2A, MUC4, ZNF728, HFE, HTATSF1, ID1, SLC26A6, SLC17A9, AGAP1, ABCA5, TNNI2, ATAD3B, ALPK2, TMPRSS15,
MAP10, OR2T12, DOCK3, PSG1, FOXA1, CTTN, ROBO3, CDK10, VSIR, TJP3, CYTH2, HS3ST5, PXMP4, ADAT2, ADGRE5, RASSF3, MT-ND6, CMKLR2, SERPINB4, MYO6, OCLN, ACTG2, LAD1, LIX1L, NDUFAF1,
NAPSA, PSG8, CYP27A1, NCOA7, S100A10, PIK3C2B, DUSP22, RBM47, MZF1, CNN1, SYNPO, SLC7A1, NGEF, TRIM50, AIM2, CRISPLD2, CYP21A2, SLC39A8, ZSCAN5DP, MRPS25, RGS11, DCLK1, LAMP3, SH3BP5, WDR27,
FAM89A, DDX12P, CDKN1C, FGF11, DDX39B, NABP1, EML5, PDZD8, CHP1, EVI2A, RHPN1, MCHR1, DNHD1, SULT1C2, MRPL11, NR2F2, NRK, SYBU, PXDC1, SCHIP1, SSBP3, PSG3, ZNF106, MT-CYB, NRG1,
ACOX1, LTB4R, LIFR, ENHO, STARD13, ATP10D, SPAG17, CFB, PKM, RASGRF1, ALDH7A1, LAMB2, RAP1GAP, CLDN1, MFNG, APOBEC3B, GOLM2, AOC3, TTLL3, PSMC3IP, MBNL3, WNT5A, FUBP1, IFIT1, MGMT,
MLXIPL, CLK1, CEACAM5, GDF15, KRT32, PCDHGC3, LRG1, LGR4, ANPEP, IFIT2, NEO1, DPY19L1, ARL10, ATP1B1, ATP5F1B, GBP5, IQGAP1, ARFGEF3, MAN2C1, SATB1, EVL, SYTL5, GADD45B, SLC6A6, GRK5,
WNK4, TLE6, HMGN2, CAV1, SLC16A12, DMTF1, CHTF18, ID2, SYNPO2, FSTL3, L3MBTL1, PLA2G4B, ACAT1, FGF13, PADI3, FICD, DNAJC1, GLP2R, IL21R, NLGN3, CXCL5, EPB41L4B, C1S, RUNX2, ADAMTS13,
WFDC3, ABCG2, PDZK1P1, ARHGAP19, MYO18A, APOBEC3D, PRRG4, PITPNM3, H2BC5, LPCAT1, TMEM178A, XIRP2, TMEM40, JPH2, ICAM5, SNX27, FADS3, ZDHHC17, GPAM, SLC6A9, CADPS2, TFPI2, NUAK2, HSDL1, TNFRSF25,
ABHD14B, RBBP9, TLR2, LOXL1, MT-CO3, PARP8, USP36, UPK3BL1, DENND11, SDC3, ALPI, IVD, B3GALNT1, L1CAM, CLASRP, NKX2-1, SYNE2, NR2F1, PLA2G4A, EDN2, RFPL4A, DOP1B, WWC1, DDX11, AKR1B10,
ZYG11B, COL11A2, TEPSIN, LTO1, NME3, AMPD3, CKMT1B, MARCO, PODXL, SERPINA5, MYO15B, CDK5RAP3, LONRF3, IDH2, DOC2A, DHX32, SNED1, NDUFB6, BCL2L2, EGFL8, TLE2, SECTM1, NDUFA6, HCAR1, COL3A1,
MAFG, HYI, JCAD, CYP21A1P, PSPC1, BTBD19, KRT16, GTF2A1, PLXDC1, MRPS34, CASP4, DNAJC15, DTNA, APOL2, PARD3B, ABI3BP, USF3, VPS35, PAPLN, HENMT1, THNSL2, TMEM63A, IGFBP7, CASP1, SORCS2,
MAP3K14, MROH1, GSTA5, GPRASP1, DHRS2, FAM171B, SHROOM3, TAP2, CBX5, ELMO3, VARS2, PDZK1, DNAAF19, GPR132, ATP2B4, TTC39C, MCAM, HAS3, PLA2G4C, GSTA3, PRICKLE2, COL7A1, TENT5B, ID3, PTTG2,
ITGB3, MUC1, MB21D2, COTL1, GIGYF1, NBEAL2, LCN2, SGSM2, PTN, PAPSS2, STRA6, TM4SF1, DGKE, ARL14, BMP1, SHCBP1, LMTK3, SAA1, CLIP4, C1QTNF1, DDX60, CSAD, MT-ND5, PPM1E, RCAN1,
CTSB, INHBE, C4B_2, OAT, CREBZF, MYOZ2, PSG4, PTPRJ, APC, CREB5, ADAMTS10, TNFRSF1B, CAMTA2, SPINT2, PC, UBR4, BHLHA15, CCDC78, PDCD4, ZP1, PDK3, LHX1, DPH6, CFH, COX15,
IGFBP6, CPA3, LXN, ILDR2, PCSK6, LSM3, ELMOD3, SPRN, COL27A1, HIP1R, SORBS2, DOK4, ISM1, TEF, USP28, SP140, FCSK, F13A1, ANGPTL4, FRK, SFTPB, CEACAM1, SLC7A6, GAD1, SMAD6,
C4A, SULT1A2, NCF2, ABCC3, EME2, CIB1, ADM, FLCN, NXF1, SAMD10, TRPM2, CACNG8, MGAM, KLHL27, DENND6B, LHFPL6, F3, CHN1, CXCL2, EDA2R, MYBPH, RFPL4AL1, CSPG4, AOC2, MEGF8,
EID1, CNTNAP3B, SOCS1, RND1, ITIH4, TMEM38A, DBP, ZDHHC23, NFKBIA, COL12A1, SMARCD3, TMPRSS9, AGPAT4, FDXR, PARP16, MGAT4C, ARGLU1, TNNI3, B3GNT5, OR2T33, ZSCAN5B, SUOX, CXCL16, EPS8L2, GALNT6,
ATF3, NRBP2, ZNF704, HSF4, STAB1, DUSP6, PBX1, NLRP10, SCN9A, SLC43A3, MOB3A, RPH3AL, MRNIP, PLCE1, ALDH9A1, KYNU, HHIPL2, SDC2, GNG2, GLUD2, RGMB, SYVN1, FBXL2, LY6G5B, GABARAPL3,
IL1RAPL1, LIPA, ADGRE2, CEBPG, FZD7, CYP2E1, PMP22, PARP12, OR2T8, ECHDC2, LPCAT2, AMY1B, GSDME, ADM2, CNTNAP1, CFAP58, XRCC2, ACAT2, RGL1, KRT15, ITPR1, KCNAB3, GDF5, FOS, JPH1,
EEPD1, CCDC190, VEGFA, AMT, ZGLP1, SLC16A7, CACNG4, SYNE1, KDR, FBXO33, MT-CO1, FAM24B, SLC12A4, APOBEC3H, DIAPH3, CARD6, GTPBP2, HERPUD1, ESPNL, PDK2, FERMT1, CDH3, AMY2B, SERPINE1, XRCC6,
NDUFB10, MEGF6, MRC2, PXYLP1, SLC44A2, VAMP1, CRMP1, CNTNAP3, PABPC1L, ZNF595, SORBS1, SDK1, SLITRK6, MMP13, OVGP1, GLUD1, ANKRD10, MFAP3L, MAPK8IP3, MUSK, ARID3B, DDX11L8, MDFIC, ASCC1, GSTA2,
DSE, ETFA, TNIK, HLA-DMB, AOX1, TARS2, LUC7L3, FRMD4B, DZIP3, PDHB, ROR1, AASS, PHLDA1, CAPNS1, HLA-DRA, NOG, NDOR1, SLC38A3, NPR1, SMS, RBM6, ETV4, MUC5B, DLAT, ADAMTS2,
PREX1, ALDH1A3, U2AF1L4, CPT1B, LDB3, DARS2, PLK2, SSC5D, ARHGAP11A, BCL7C, JAG2, MAPRE2, MAP3K7CL, ENGASE, HMCN1, PLEKHS1, GSTO2, METRNL, TTLL7, GLRB, SYTL2, YPEL4, PTK2B, SLC29A1, PLXNB3,
ACAP3, PLEKHA4, SNN, SECISBP2L, SLC4A8, KHDC4, COX18, SNTB1, SLC24A1, GLDN, NEIL1, FAM156A, HLA-DMA, AKR1B15, BUB1B-PAK6, SEMA3E, CCDC14, NPR3, ARL3, HAPLN1, ZMAT1, PTGS1, PIDD1, MGLL, TIPE3,
KAT6B, RHOBTB1, TNS1, RHOV, PDK4, GSTA1, PRR14L, ZNF716, LTB4R2, AEN, MEOX1, DIO2, ZNF217, ZSCAN5A, FAT3, CIITA, ZNF692, TPT1P8, MYBPC2, PPP1R3C, GUCY1A1, PAIP2B, ACADVL, TMEM117, RNF207,
RIMS2, ARHGAP18, ITGA6, PCLAF, F2RL1, FAM117B, PTP4A1, SYTL3, FYN, GPX3, CPNE3, MLLT6, CCDC57, RHOB, OGT, NPDC1, AP5Z1, ST8SIA1, SERAC1, PDE4B, MAMDC4, GABRE, PLEK2, UBASH3B, SLC52A3,
SPRY1, CEACAM7, CENPT, LTF, SLC7A2, PLXNB1, SYT16, ATG16L2, CAT, GFPT2, GAS6, ATAD3C, EFR3B, COL4A5, IQGAP3, ISYNA1, HDGFL3, FBLIM1, FSTL1, DPYSL2, MEIS2, PAQR6, ROBO4, SLC37A2, ANP32CP,
TXN2, BMP4, SNTB2, SULT1A3, NLRP1, AMY2A, SLC25A37, HNF4G, IL17RC, UGT8, SYT8, COL17A1, SIN3A, S100A9, MAGED1, ZNF436, DERL3, CCBE1, RTL6, BEAN1, CHAC1, COL13A1, PTTG1, FHL2, MST1L,
HTRA1, POLN, IGFBP5, ALDH3A2, CAPRIN2, ETV1, CTH, ZNF117, KCTD3, WWTR1, SKAP2, NIPAL2, NMU, GNAO1, CEMIP, KLHL29, PKD1, PEG10, EFNB2, SLC1A4, APAF1, CST7, ZNF732, PDP2, ECHS1,
COL6A6, MROH6, ARNT2, ARMH1, YJEFN3, SLC5A5, APOBEC3G, CARHSP1, MAT2A, CLPB, HSPA5, DGKD, ARRDC1, SORT1, SMOC1, ITGA11, ZNF726, PKIG, CASP5, MN1, ROS1, PEBP1, TTC28, JMJD7-PLA2G4B, SLC25A27,
SPTBN2, TNRC6B, UBA7, ST3GAL2, SIRT1, NTN1, ALS2CL, NMB, HYOU1, PDCD1LG2, DUSP1, C3, ASIC3, BUD23, ADGRF5, CLCN6, ST3GAL1, RGL3, PTGES3L, PSG6, PTEN, ABCA7, TIMP4, PRRT2, IGSF9B,
ZNF90, CLPX, SAMD9L, ARHGAP40, NKTR, ETV5, SLC7A11, ADGRF1, FOXM1, AMY1C, MX1, NAT9, MCRIP2, CCN5, RSRP1, TYMP, ANO9, KIFC2, KBTBD4, CACNA1H, EPB41L2, ANP32A, LDHA, ZNF708, STN1,
CMBL, LRRN4, SLC29A2, SYDE2, PGGHG, SPOCK1, GALNT3, MX2, NRIP3, TIMP2, KLF4, KCP, PARD6B, SULT1A4, MT1X, DGKA, DMBT1, CCNO, IARS2, DPP3, TGFA, PDGFB, IL31RA, CEACAM19, IREB2,
PTPN3, OASL, PAPPA2, TPT1, CSNK1G1, CSF2, RBM5, SPEG, ARAP2, CYTH3, CREB3L3, FAM187A, CPT2, GPR63, RNF144B, LUM, MAPK15, NICN1, CIC, C1R, PTGS2, PTPRE, MUSTN1, DUSP8, PRSS53,
LENG8
